Organism: Mus musculus
Source: Enrichr
Each entry lists human proteins that interact, or are predicted to interact, with a virus or viral protein.

## Murine polyomavirus (strain 3)
Genes: Crebbp, Ep300, Ppp2ca

## Murine adenovirus 1
Genes: Rb1


Collection: VirusMINT
